Organism: Nakaseomyces glabratus CBS 138
Source: Gene Ontology annotations
Aspect: biological process
Evidence codes: IEA electronic annotation

Genes annotated directly (1):
- CAGL0E00649g: acts upstream of or within, IEA

GO term: positive regulation of autophagosome maturation
Any process that activates or increases the frequency, rate or extent of autophagosome maturation.
Identifier: GO:1901098
Synonyms: activation of autophagosome maturation; positive regulation of autophagic vacuole fusion; positive regulation of autophagosome fusion; up regulation of autophagic vacuole fusion; up regulation of autophagic vacuole maturation; up regulation of autophagosome maturation
Parent terms: is a positive regulation of organelle organization; is a positive regulation of macroautophagy; is a positive regulation of protein-containing complex disassembly; is a regulation of autophagosome maturation
Regulates: positively regulates autophagosome maturation
